Gene list: ventral zone olfactory bulb
Species: Danio rerio
Database: FishEnrichr library Anatomy GeneRIF Predicted zscore
Set type: genes predicted for the term from their co-expression with genes already linked to it

Genes (34):
- hsp70.3 (heat shock cognate 70-kd protein, tandem duplicate 3)
- klf7a (KLF transcription factor 7a)
- fgf1a (fibroblast growth factor 1a)
- pth4 (parathyroid hormone 4)
- mef2cb (myocyte enhancer factor 2cb)
- slit1a (slit homolog 1a (Drosophila))
- fgf23 (fibroblast growth factor 23)
- lmx1bb (LIM homeobox transcription factor 1, beta b)
- nr5a1a (nuclear receptor subfamily 5, group A, member 1a)
- tcf7l2 (transcription factor 7 like 2)
- emx3 (empty spiracles homeobox 3)
- fgf5 (fibroblast growth factor 5)
- mul2 (mitochondrial E3 ubiquitin protein ligase 2)
- cyp21a2 (cytochrome P450 family 21 subfamily A member 2)
- slit2 (slit homolog 2 (Drosophila))
- scube1 (signal peptide, CUB domain, EGF-like 1)
- hcrt (hypocretin neuropeptide precursor)
- galr2b (galanin receptor 2b)
- neurog3 (neurogenin 3)
- sim1a (SIM bHLH transcription factor 1a)
- tgfb1a (transforming growth factor, beta 1a)
- zic3 (zic family member 3 heterotaxy 1 (odd-paired homolog, Drosophila))
- pax3b (paired box 3b)
- ndr2 (nodal-related 2)
- sox17 (SRY-box transcription factor 17)
- rxfp1 (relaxin family peptide receptor 1)
- pcdh15a (protocadherin-related 15a)
- angptl1a (angiopoietin like 1a)
- vgll4a (vestigial-like family member 4a)
- gdnfa (glial cell derived neurotrophic factor a)
- draxina (dorsal inhibitory axon guidance protein a)
- foxi2 (forkhead box I2)
- ghsra (growth hormone secretagogue receptor a)
- lepa (leptin a)
